# Agranulocytosis

Organism: Homo sapiens
Source: DisGeNET, curated associations
Class: Disease or Syndrome

Associated genes (4):
- CSF3 (colony stimulating factor 3): score 0.36; CTD; 1 papers
- NQO2 (N-ribosyldihydronicotinamide:quinone dehydrogenase 2): score 0.33; CTD; 1 papers
- CSF2 (colony stimulating factor 2): score 0.31; CTD; 2 papers
- TCN2 (transcobalamin 2): score 0.30; GENOMICS_ENGLAND; 1 papers

UMLS: C0001824
